Organism: Homo sapiens
Source: Enrichr library Rare Diseases GeneRIF Gene Lists
Set type: genes associated with a disease
Resource: https://www.ncbi.nlm.nih.gov/gene/about-generif

Genes (33):
- ADA (adenosine deaminase)
- CCL5 (C-C motif chemokine ligand 5)
- CCR5 (C-C motif chemokine receptor 5)
- CD226 (CD226 molecule)
- CD244 (CD244 molecule)
- CD40LG (CD40 ligand)
- CUL4A (cullin 4A)
- CXCL12 (C-X-C motif chemokine ligand 12)
- EEF1A1 (eukaryotic translation elongation factor 1 alpha 1)
- FCGR2A (Fc gamma receptor IIa)
- FCGR3A (Fc gamma receptor IIIa)
- FGF21 (fibroblast growth factor 21)
- FOXP3 (forkhead box P3)
- HLA-DQB1 (major histocompatibility complex, class II, DQ beta 1)
- IKZF2 (IKAROS family zinc finger 2)
- IL21 (interleukin 21)
- KIR2DL5A (killer cell immunoglobulin like receptor, two Ig domains and long cytoplasmic tail 5A)
- KLF13 (KLF transcription factor 13)
- KLRK1 (killer cell lectin like receptor K1)
- LAMTOR2 (late endosomal/lysosomal adaptor, MAPK and MTOR activator 2)
- LEP (leptin)
- LEPR (leptin receptor)
- LOC102725023 (killer cell immunoglobulin-like receptor 2DS3-like)
- MOGS (mannosyl-oligosaccharide glucosidase)
- PGF (placental growth factor)
- RBX1 (ring-box 1)
- SAMHD1 (SAM and HD domain containing deoxynucleoside triphosphate triphosphohydrolase 1)
- SLC6A4 (solute carrier family 6 member 4)
- TLR2 (toll like receptor 2)
- TNFRSF4 (TNF receptor superfamily member 4)
- TNFRSF9 (TNF receptor superfamily member 9)
- TOLLIP (toll interacting protein)
- VEGFA (vascular endothelial growth factor A)

Gene set: Congenital human immunodeficiency virus
